Organism: Mus musculus
Source: Alliance of Genome Resources disease annotations
Evidence codes: IEA electronic annotation

Associated genes (1):
- Dpy19l2 (dpy-19 like 2): implicated via orthology, IEA based on DPY19L2 (Hsa)

Disease: spermatogenic failure 9
A male infertility characterized by round-headed spermatozoa lacking an acrosome and that has material basis in autosomal recessive inheritance in a mutation in the DPY19L2 gene on chromosome 12q14.
Identifier: DOID:0111156
Synonyms: complete globozoospermia; SPGF9; total globozoospermia
Parent terms: is a autosomal recessive disease; is a male infertility due to globozoospermia
